Organism: Rattus norvegicus
Source: miRDB v6.0
Method: targets predicted by MirTarget, scored from 50 to 100; a score above 80 is most likely real

Predicted targets, score 80 to 90 (37):
- Apool (apolipoprotein O-like)
- Slc5a3 (solute carrier family 5 member 3)
- Zfand6 (zinc finger AN1-type containing 6)
- Mrpl35 (mitochondrial ribosomal protein L35)
- Mbnl3 (muscleblind-like splicing regulator 3)
- Cenpc (centromere protein C)
- Sft2d2 (SFT2 domain containing 2)
- Csnk1g3 (casein kinase 1, gamma 3)
- Lmo2 (LIM domain only 2)
- Elovl6 (ELOVL fatty acid elongase 6)
- Glud1 (glutamate dehydrogenase 1)
- Ino80 (INO80 complex ATPase subunit)
- Atp6v1b1 (ATPase H+ transporting V1 subunit B1)
- Kiaa0232 (KIAA0232 homolog)
- Spry2 (sprouty RTK signaling antagonist 2)
- Mier1 (MIER1 transcriptional regulator)
- Pum2 (pumilio RNA-binding family member 2)
- Naa50 (N(alpha)-acetyltransferase 50, NatE catalytic subunit)
- Bbs5 (Bardet-Biedl syndrome 5)
- Dnaja1 (DnaJ heat shock protein family (Hsp40) member A1)
- Aak1 (AP2 associated kinase 1)
- Foxj3 (forkhead box J3)
- Brpf1 (bromodomain and PHD finger containing, 1)
- Hsp90b1 (heat shock protein 90 beta family member 1)
- Bbs2 (Bardet-Biedl syndrome 2)
- Nol4 (nucleolar protein 4)
- Rnf14 (ring finger protein 14)
- Cyfip1 (cytoplasmic FMR1 interacting protein 1)
- Mt2 (metallothionein 2)
- Mageb6b1 (MAGE family member B6B1)
- Rbfox1 (RNA binding fox-1 homolog 1)
- Peg12 (paternally expressed 12)
- Sez6l2 (seizure related 6 homolog like 2)
- Stc1 (stanniocalcin 1)
- Cacybp (calcyclin binding protein)
- Efhd1 (EF-hand domain family, member D1)
- Myt1 (myelin transcription factor 1)

Predicted targets, score 90 to 100 (19):
Atp1b3, Btbd1, Cdk17, Chac2, Cpeb1, Cwc25, Fmr1, Fscn1, Gclc, Gpr22, Khdrbs3, Lima1, Map3k7, Nap1l4, Olfm3, Ppfia1, Rfx6, Socs4, Stat1

microRNA: rno-miR-935
